Relations of Homo sapiens ZNF211 in curated interaction databases, through Pathway Commons

ZNF211 interacts with AKAP8L (IntAct/BioGRID) [PMID 27705803]; DNAJB6 (IntAct/BioGRID) [PMID 27705803]; EHMT2 (IntAct/BioGRID) [PMID 28514442]; MLF2 (IntAct/BioGRID) [PMID 27705803]; NDEL1 (IntAct/BioGRID) [PMID 17043677, 31413325]; NT5DC3 (IntAct/BioGRID) [PMID 28514442, 33961781]; OTUB2 (BioGRID) [PMID 30662561]; RPL39 (IntAct/BioGRID) [PMID 27705803]; SMARCAD1 (IntAct/BioGRID) [PMID 28514442, 33961781]; STRN4 (IntAct/BioGRID) [PMID 28514442]; TRIM28 (IntAct/BioGRID) [PMID 27705803]; TRIM37 (IntAct/BioGRID) [PMID 28514442]; TUBA1C (IntAct/BioGRID) [PMID 27705803]; USP34 (IntAct/BioGRID) [PMID 28514442]; ZNF316 (IntAct/BioGRID) [PMID 27705803]; ZNF416 (IntAct/BioGRID) [PMID 28514442, 33961781]; ZNF460 (IntAct/BioGRID) [PMID 27705803]; ZNF467 (BioGRID) [PMID 33961781].